# NCOA2 (nuclear receptor coactivator 2)

Organism: Homo sapiens
Source: ChEA3, GTEx co-expression library
Content: the 300 genes whose expression follows the factor's most closely across GTEx samples

Co-expressed genes (300):
TAB3, MARCHF7, BRWD3, KDM6A, ARID4A, ITCH, USP6NL, TET2, ARK2N, ACAP2, ZBTB5, ATP11B, PTBP3, FAM50A, CDK12, PKN2, ZNF431, DAPP1, ATAD2B, SP1, NAA10, XRN1, TRIM33, WDR26, TMEM184B,
CRYBG1, CPNE3, KDM5A, MORC3, RELCH, RCOR1, VPS4B, MCM9, TMEM154, GPBP1L1, DTX2, RNF111, NIPBL, PRRG4, FRRS1, SLC12A6, LYPLA1, SUDS3, SERTAD2, GID8, ATF7IP, DUSP11, MBNL3, RIOK3, MAML3,
HBP1, TRAPPC8, PHACTR4, PARK7, AFTPH, SCYL3, MPZL3, CCDC124, TEC, ZDHHC13, B4GALT2, MBTD1, TRERF1, PPL, KDM3A, TPRG1, DHRS1, ARFGEF1, TMOD3, MAP3K1, KLF8, MAB21L3, RPS19BP1, ZNF185, SCEL,
C19orf53, CDKN2AIP, SAMD5, VSIG10L, ELF1, EDAR, ESPL1, CCNG2, GADD45GIP1, EPHA1, ZNF430, TUT7, SRM, ABI1, CREB1, NPAT, PELI1, TCF20, MAP3K2, ARID2, FAM117B, VPS4A, ZNF212, PLEKHF2, EVPLL,
PRDM1, KRT78, MREG, TMEM40, IL1RN, GRHL1, G6PC3, N4BP1, FAM135A, PIAS1, LRBA, KLHL28, DENND4C, ZNF823, RNF169, ZMYM5, PPP4R3A, ENDOU, CNOT6, EP300, NABP2, YOD1, MAB21L4, C15orf62, TTC22,
BARX2, CDK13, NUTF2, CTDSPL2, MSL2, PLD1, SLK, TMEM184A, BICRAL, KDM2A, SOWAHC, A2ML1, CYP4F3, CNFN, CRNN, TMPRSS11B, DEPDC5, RNF222, CNOT1, MBD3, SCYL2, ATP7A, SPINK5, EPS8L1, CTU2,
NXT2, TENT2, CMTM6, CRYBG2, NDUFAF8, FAM76B, FCHO2, EVPL, DSC2, TESK2, RALGPS2, PTK6, NCCRP1, LIN54, CREBRF, YKT6, GMCL1, GRHL3, IKZF2, CD2BP2, SPG11, RAET1E, ZNF292, SNX16, BOD1L1,
STRN, KANSL1, MROH6, PFDN2, ITPR2, MUC21, STK24, CYSRT1, RSBN1L, MALL, CCDC85B, NIPAL1, UBXN7, CASP2, RHEB, ARF6, SRD5A1, ATXN3, CSTA, SPRR3, LINC00885, TMEM79, ZNF32, VPS13B, SUZ12,
RREB1, MTMR3, ATXN7L1, PADI1, LNPEP, SELENON, KRT4, KLF3, TCP11L2, MRPL20, USE1, ZNF398, MALT1, IQANK1, SP3, CIMAP2, COPS6, RNF223, HIVEP1, TMEM254, LYST, ARL2, ZNF44, ERO1A, PAN3,
SAMD9, SPOPL, RSBN1, LPAR5, PHLDB3, S100A14, TCAF2, RIT1, CENPB, SDC1, ZNF654, PDCD6IP, ZNF579, MAL, METTL26, TTC9, PAX9, CRCT1, PRSS27, GALNT1, ARHGAP27, MTMR1, PPP2R2A, URM1, TUSC2,
AP1G1, ZNF358, MGST2, MPP7, CUEDC2, FDX2, TPRXL, USP15, BCAR1, CREB3, LINC02178, PLCD1, ATG9B, SEC24B, KDM3B, PLEKHN1, TGM3, CSTB, DSG1-AS1, HERPUD2, MTMR4, ZMYM2, PGM2, C6orf132, RAET1L,
CENPC, TMPRSS11F, SERPINB13, TMPRSS11E, BRD10, IPMK, NOD2, GBP6, RIPK4, METTL14, ARL6IP4, TACSTD2, MCRIP1, NMU, DCLRE1C, USP8, BCL2L10, ZNF675, DENND1B, ZSCAN25, TOMM5, IMP4, BROX, KATNBL1, SGTA
